microRNA set: Nfkbiz
Species: Mus musculus
Database: miEAA, miRTarBase mature

microRNAs (1):
mmu-miR-376b-3p
